Organism: Bos taurus
Source: Gene Ontology annotations
Aspect: biological process
Evidence codes: IEA electronic annotation

Genes annotated directly (1):
- ARV1 (ARV1 homolog, fatty acid homeostasis modulator): involved in, IEA

GO term: regulation of plasma membrane sterol distribution
Any process that modulates the proportions or spatial arrangement of sterols in the plasma membrane.
Identifier: GO:0097036
Parent terms: is a plasma membrane organization; is a regulation of membrane lipid distribution
